lipid catabolic process
Canis lupus familiaris, Gene Ontology annotations

The chemical reactions and pathways resulting in the breakdown of lipids, compounds soluble in an organic solvent but not, or sparingly, in an aqueous solvent.

Identifier: GO:0016042
Synonyms: lipid breakdown; lipid catabolism; lipid degradation; lipolysis
Parent terms: is a lipid metabolic process; is a catabolic process
Child terms with annotated genes: steroid catabolic process (10); isoprenoid catabolic process (7); fatty acid catabolic process (64); lipopolysaccharide catabolic process (1); phospholipid catabolic process (34); glycolipid catabolic process (14); sphingolipid catabolic process (26); glycerolipid catabolic process (40); fatty acid derivative catabolic process (12)
Aspect: biological process
Evidence codes: IBA biological aspect of ancestor; IEA electronic annotation

Genes annotated directly (4):
- LIPI (lipase I): involved in, IBA; IEA
- PLA1A (phospholipase A1 member A): involved in, IBA; IEA
- LIPH (lipase H): involved in, IBA; IEA
- PLIN1 (perilipin 1): involved in, IBA

Genes annotated directly: involved in, IEA (52):
- A0A8I3Q1S3
- APOA4 (apolipoprotein A4)
- CLPS (colipase)
- CLPSL2 (colipase like 2)
- DAGLA (diacylglycerol lipase alpha)
- DAGLB (diacylglycerol lipase beta)
- LIPC (lipase C, hepatic type)
- LIPE (lipase E, hormone sensitive type)
- LIPG (lipase G, endothelial type)
- LPL (lipoprotein lipase)
- MGST2 (microsomal glutathione S-transferase 2)
- PLA2G10 (phospholipase A2 group X)
- PLA2G12A (phospholipase A2 group XIIA)
- PLA2G12B (phospholipase A2 group XIIB)
- PLA2G1B (phospholipase A2 group IB)
- PLA2G2C (phospholipase A2 group IIC)
- PLA2G2D (phospholipase A2 group IID)
- PLA2G2E (phospholipase A2 group IIE)
- PLA2G2F (phospholipase A2 group IIF)
- PLA2G4A (phospholipase A2 group IVA)
- PLA2G4B (phospholipase A2, group IVB (cytosolic))
- PLA2G4D (phospholipase A2 group IVD)
- PLA2G4E (phospholipase A2 group IVE)
- PLA2G4F (phospholipase A2 group IVF)
- PLA2G5 (phospholipase A2 group V)
- PLA2G6 (phospholipase A2 group VI)
- PLCB1 (phospholipase C beta 1)
- PLCB2 (phospholipase C beta 2)
- PLCB3 (phospholipase C beta 3)
- PLCB4 (phospholipase C beta 4)
- PLCD1 (phospholipase C delta 1)
- PLCD3 (phospholipase C delta 3)
- PLCD4 (phospholipase C delta 4)
- PLCE1 (phospholipase C epsilon 1)
- PLCG1 (phospholipase C gamma 1)
- PLCG2 (phospholipase C gamma 2)
- PLCH1 (phospholipase C eta 1)
- PLCH2 (phospholipase C eta 2)
- PLCL1 (phospholipase C like 1 (inactive))
- PLCL2 (phospholipase C like 2)
- PLCXD3 (phosphatidylinositol specific phospholipase C X domain containing 3)
- PLCZ1 (phospholipase C zeta 1)
- PNPLA1 (patatin like phospholipase domain containing 1)
- PNPLA2 (patatin like phospholipase domain containing 2)
- PNPLA3 (patatin like phospholipase domain containing 3)
- PNPLA4 (patatin like phospholipase domain containing 4)
- PNPLA5 (patatin like phospholipase domain containing 5)
- PNPLA6 (patatin like phospholipase domain containing 6)
- PNPLA7 (patatin like phospholipase domain containing 7)
- PNPLA8 (patatin like phospholipase domain containing 8)
- PPT1 (palmitoyl-protein thioesterase 1)
- SMPDL3B (sphingomyelin phosphodiesterase acid like 3B)

Further genes annotated to more specific terms (141):
- A0A8I3NF46
- A0A8I3NXQ5
- AADAC (arylacetamide deacetylase)
- ABCD1 (ATP binding cassette subfamily D member 1)
- ABCD2 (ATP binding cassette subfamily D member 2)
- ABCD3 (ATP binding cassette subfamily D member 3)
- ABCD4 (ATP binding cassette subfamily D member 4)
- ABHD1 (abhydrolase domain containing 1)
- ABHD12 (abhydrolase domain containing 12, lysophospholipase)
- ABHD12B (abhydrolase domain containing 12B)
- ABHD16A (abhydrolase domain containing 16A, phospholipase)
- ABHD16B (abhydrolase domain containing 16B)
- ABHD2 (abhydrolase domain containing 2, acylglycerol lipase)
- ABHD3 (abhydrolase domain containing 3, phospholipase)
- ABHD6 (abhydrolase domain containing 6, acylglycerol lipase)
- ACAA1 (acetyl-CoA acyltransferase 1)
- ACAA2 (acetyl-CoA acyltransferase 2)
- ACAD11 (acyl-CoA dehydrogenase family member 11)
- ACADL (acyl-CoA dehydrogenase long chain)
- ACADM (acyl-CoA dehydrogenase medium chain)
- ACADS (acyl-CoA dehydrogenase short chain)
- ACADVL (acyl-CoA dehydrogenase very long chain)
- ACAT1 (acetyl-CoA acetyltransferase 1)
- ACER1 (alkaline ceramidase 1)
- ACER2 (alkaline ceramidase 2)
- ACOT7 (acyl-CoA thioesterase 7)
- ACOT8 (acyl-CoA thioesterase 8)
- ACOX1 (acyl-CoA oxidase 1)
- ACOX2 (acyl-CoA oxidase 2)
- ACOX3 (acyl-CoA oxidase 3, pristanoyl)
- ACOXL (acyl-CoA oxidase like)
- ADHFE1 (alcohol dehydrogenase iron containing 1)
- ADTRP (androgen dependent TFPI regulating protein)
- ANGPTL3 (angiopoietin like 3)
- AOAH (acyloxyacyl hydrolase)
- APOA2 (apolipoprotein A2)
- APOA5 (apolipoprotein A5)
- APOC3 (apolipoprotein C3)
- ASAH1 (N-acylsphingosine amidohydrolase 1)
- ASAH2 (N-acylsphingosine amidohydrolase 2)
- AUH (AU RNA binding methylglutaconyl-CoA hydratase)
- BCO1 (beta-carotene oxygenase 1)
- BCO2 (beta-carotene oxygenase 2)
- BDH2 (3-hydroxybutyrate dehydrogenase 2)
- CPT1A (carnitine palmitoyltransferase 1A)
- CPT1B (carnitine palmitoyltransferase 1B)
- CPT1C (carnitine palmitoyltransferase 1C)
- CPT2 (carnitine palmitoyltransferase 2)
- CROT (carnitine O-octanoyltransferase)
- CYP19A1 (cytochrome P450 family 19 subfamily A member 1)
- CYP1A1 (cytochrome P450 family 1 subfamily A member 1)
- CYP1A2 (cytochrome P450 family 1 subfamily A member 2)
- CYP26A1 (cytochrome P450 family 26 subfamily A member 1)
- CYP26B1 (cytochrome P450 family 26 subfamily B member 1)
- CYP26C1 (cytochrome P450, family 26, subfamily C, polypeptide 1)
- CYP27B1 (cytochrome P450 family 27 subfamily B member 1)
- CYP46A1 (cytochrome P450 family 46 subfamily A member 1)
- CYP7A1 (cytochrome P450 family 7 subfamily A member 1)
- DECR1 (2,4-dienoyl-CoA reductase 1)
- DECR2 (2,4-dienoyl-CoA reductase 2)
- DPEP2 (dipeptidase 2)
- ECHDC1 (ethylmalonyl-CoA decarboxylase 1)
- ECHDC2 (enoyl-CoA hydratase domain containing 2)
- ECHS1 (enoyl-CoA hydratase, short chain 1)
- ECI1 (enoyl-CoA delta isomerase 1)
- ECI2 (enoyl-CoA delta isomerase 2)
- EHHADH (enoyl-CoA hydratase and 3-hydroxyacyl CoA dehydrogenase)
- ENPP2 (ectonucleotide pyrophosphatase/phosphodiesterase 2)
- ETFA (electron transfer flavoprotein subunit alpha)
- ETFB (electron transfer flavoprotein subunit beta)
- ETFDH (electron transfer flavoprotein dehydrogenase)
- FAAH (fatty acid amide hydrolase)
- FGF23 (fibroblast growth factor 23)
- GALC (galactosylceramidase)
- GBA1 (glucosylceramidase beta 1)
- GBA2 (glucosylceramidase beta 2)
- GBA3 (glucosylceramidase beta 3)
- GCDH (glutaryl-CoA dehydrogenase)
- GDPD1 (glycerophosphodiester phosphodiesterase domain containing 1)
- GDPD3 (glycerophosphodiester phosphodiesterase domain containing 3)
- GLA (galactosidase alpha)
- GLB1 (galactosidase beta 1)
- GM2A (ganglioside GM2 activator)
- GPCPD1 (glycerophosphocholine phosphodiesterase 1)
- HACL1 (2-hydroxyacyl-CoA lyase 1)
- HADH (hydroxyacyl-CoA dehydrogenase)
- HADHA (hydroxyacyl-CoA dehydrogenase trifunctional multienzyme complex subunit alpha)
- HADHB (hydroxyacyl-CoA dehydrogenase trifunctional multienzyme complex subunit beta)
- HAO1 (hydroxyacid oxidase 1)
- HAO2 (hydroxyacid oxidase 2)
- HEXA (hexosaminidase subunit alpha)
- HEXB (hexosaminidase subunit beta)
- HSD11B1 (hydroxysteroid 11-beta dehydrogenase 1)
- HSD17B10 (hydroxysteroid 17-beta dehydrogenase 10)
- HSD17B4 (hydroxysteroid 17-beta dehydrogenase 4)
- HSD17B6 (hydroxysteroid 17-beta dehydrogenase 6)
- LOC119869278 (lysosomal cobalamin transporter ABCD4)
- LOC475367 (fatty acid amide hydrolase)
- LOC481043 (trifunctional enzyme subunit beta, mitochondrial-like)
- LPIN1 (lipin 1)
- LPIN2 (lipin 2)
- LPIN3 (lipin 3)
- LYPLA2 (lysophospholipase 2)
- MEST (mesoderm specific transcript)
- MGLL (monoglyceride lipase)
- MMUT (methylmalonyl-CoA mutase)
- MTLN (mitoregulin)
- NAGA (alpha-N-acetylgalactosaminidase)
- NEU1 (neuraminidase 1)
- NEU2 (neuraminidase 2)
- NEU3 (neuraminidase 3)
- NEU4 (neuraminidase 4)
- NUDT19 (nudix hydrolase 19)
- NUDT7 (nudix hydrolase 7)
- NUDT8 (nudix hydrolase 8)
- OXCT1 (3-oxoacid CoA-transferase 1)
- PCCB (propionyl-CoA carboxylase subunit beta)
- PCK1 (phosphoenolpyruvate carboxykinase 1)
- PCK2 (phosphoenolpyruvate carboxykinase 2, mitochondrial)
- PEX2 (peroxisomal biogenesis factor 2)
- PHYH
- PLA2G15 (phospholipase A2 group XV)
- PLA2G7 (phospholipase A2 group VII)
- PLBD1 (phospholipase B domain containing 1)
- PLBD2 (phospholipase B domain containing 2)
- PLD1 (phospholipase D1)
- PLD2 (phospholipase D2)
- PLPP6 (phospholipid phosphatase 6)
- PNLIPRP3 (pancreatic lipase related protein 3)
- PRDX6 (peroxiredoxin 6)
- SGPL1 (sphingosine-1-phosphate lyase 1)
- SLC25A17 (solute carrier family 25 member 17)
- SMPD1 (sphingomyelin phosphodiesterase 1)
- SMPD2 (sphingomyelin phosphodiesterase 2)
- SMPD3 (sphingomyelin phosphodiesterase 3)
- SMPD4 (sphingomyelin phosphodiesterase 4)
- SMPD5 (sphingomyelin phosphodiesterase 5)
- SMPDL3A (sphingomyelin phosphodiesterase acid like 3A)
- SRD5A3 (steroid 5 alpha-reductase 3)
- SULT1E1 (sulfotransferase family 1E member 1)
- VPS54 (VPS54 subunit of GARP complex)
